MGA
Homo sapiens, Enrichr library BioPlex 2017

Set type: proteins that physically interact with the named protein or belong to its complex
Resource: http://bioplex.hms.harvard.edu/

Genes (20):
ASB6, CARD8, CDC16, CDH19, DYNC1I1, E2F6, HDAC1, KLHL40, L3MBTL2, MIER2, MLX, PCGF6, PSMC3, PSME3, RFPL4B, RYBP, WBP2NL, WDR5, YAF2, ZNF692
